Indomethacin Action Pathway
Mus musculus, PathWhiz, Enrichment Map gene sets

Identifier: PW000260
Note: members projected from human orthologs

Genes (28):
- Alox12b (arachidonate 12-lipoxygenase, 12R type)
- Ltc4s (leukotriene C4 synthase)
- Ptgs2 (prostaglandin-endoperoxide synthase 2)
- Ptgis (prostaglandin I2 (prostacyclin) synthase)
- Ephx2 (epoxide hydrolase 2, cytoplasmic)
- Alox15 (arachidonate 15-lipoxygenase)
- Cyp4a32 (cytochrome P450, family 4, subfamily a, polypeptide 32)
- Ptgds (prostaglandin D2 synthase (brain))
- Cyp2e1 (cytochrome P450, family 2, subfamily e, polypeptide 1)
- Prxl2b (peroxiredoxin like 2B)
- Cyp2j6 (cytochrome P450, family 2, subfamily j, polypeptide 6)
- Cyp4f17 (cytochrome P450, family 4, subfamily f, polypeptide 17)
- Cyp4f18 (cytochrome P450, family 4, subfamily f, polypeptide 18)
- Ptges (prostaglandin E synthase)
- Alox5 (arachidonate 5-lipoxygenase)
- Akr1c18 (aldo-keto reductase family 1, member C18)
- Cyp2b10 (cytochrome P450, family 2, subfamily b, polypeptide 10)
- Gpx1 (glutathione peroxidase 1)
- Tbxas1 (thromboxane A synthase 1, platelet)
- Alox8 (arachidonate 8-lipoxygenase)
- Lta4h (leukotriene A4 hydrolase)
- Cyp4f15 (cytochrome P450, family 4, subfamily f, polypeptide 15)
- Ptgs1 (prostaglandin-endoperoxide synthase 1)
- Cyp2c65 (cytochrome P450, family 2, subfamily c, polypeptide 65)
- Ggt1 (gamma-glutamyltransferase 1)
- Cbr1 (carbonyl reductase 1)
- Alox12 (arachidonate 12-lipoxygenase)
- Cyp2u1 (cytochrome P450, family 2, subfamily u, polypeptide 1)
